Organism: Homo sapiens
Source: KEA3, prePPI library
Content: binding partners predicted by PrePPI

Interacting proteins (27):
- ABL2 (ABL proto-oncogene 2, non-receptor tyrosine kinase)
- AURKA (aurora kinase A)
- CAMKK2 (calcium/calmodulin dependent protein kinase kinase 2)
- CCNB1 (cyclin B1)
- CDK1 (cyclin dependent kinase 1)
- CDK13 (cyclin dependent kinase 13)
- CDK2 (cyclin dependent kinase 2)
- CHUK (component of inhibitor of nuclear factor kappa B kinase complex)
- CSNK2A1 (casein kinase 2 alpha 1)
- DAPK1 (death associated protein kinase 1)
- DAPK2 (death associated protein kinase 2)
- DAPK3 (death associated protein kinase 3)
- EGFR (epidermal growth factor receptor)
- GRB2 (growth factor receptor bound protein 2)
- GSK3B (glycogen synthase kinase 3 beta)
- IRAK1 (interleukin 1 receptor associated kinase 1)
- JAK3 (Janus kinase 3)
- MAP3K10 (mitogen-activated protein kinase kinase kinase 10)
- MAP3K11 (mitogen-activated protein kinase kinase kinase 11)
- MAP3K7 (mitogen-activated protein kinase kinase kinase 7)
- MAPKAPK5 (MAPK activated protein kinase 5)
- PDPK1 (3-phosphoinositide dependent protein kinase 1)
- PRKAA1 (protein kinase AMP-activated catalytic subunit alpha 1)
- PRKCD (protein kinase C delta)
- PRKCE (protein kinase C epsilon)
- SRC (SRC proto-oncogene, non-receptor tyrosine kinase)
- TRIB3 (tribbles pseudokinase 3)

Kinase: SBK3 (SH3 domain binding kinase family member 3)
